# activation of JUN kinase activity

Organism: Homo sapiens
Source: miEAA, miRPathDB GO Biological process mature

microRNAs (1):
hsa-miR-199a-5p
